# MP:0000827 dilated third ventricle

Organism: Mus musculus
Source: Enrichr library MGI Mammalian Phenotype 2017
Set type: genes associated with a phenotype

Genes (24):
E2f5, Dscam, Nek1, Mboat7, Dhcr7, Ulk4, Zic5, Nfix, Napa, Msx1, Myh10, Pkd1, Celsr2, Hsf2, Rnd3, Ophn1, Nfia, Col18a1, Fzd3, Emx2, Hsf1, Chd7, Ncor1, Nme7
